Organism: Homo sapiens
Source: MSigDB 2026.2.Hs, GO molecular function

Members (65):
NAA30, KAT2B, BLOC1S1, ATF2, NAT10, CDY1, GTF3C4, SAT2, JADE2, NAT1, NAA60, TADA2A, TAF10, NAT8B, PHF10, SMARCE1, TAF9, ESCO2, ABHD14B, CDY1B, ESCO1, NCOA3, HAT1, CDY2B, NCOA1,
CREBBP, NAT14, NAA10, KAT2A, ING3, KAT5, SAT1, NAA11, TAF1, KAT6B, BRPF1, NAA80, TAF1L, ASPNAT, USP22, CLOCK, NAA50, NAT9, NAA40, HGSNAT, EP300, SATL1, NAT8, NAA20, GTF2B,
MCM3AP, BRD1, BRPF3, KAT6A, GNPNAT1, KAT7, CDY2A, ATAT1, KAT8, AANAT, ING4, NAT2, KAT14, JADE1, MEAF6

Gene list: GOMF_N_ACETYLTRANSFERASE_ACTIVITY
N-acetyltransferase activity
Exact source: GO:0008080
